Organism: Sus scrofa
Source: Gene Ontology annotations
Aspect: biological process
Evidence codes: IEA electronic annotation; ISS sequence or structural similarity

Genes annotated directly (4):
- FBF1 (Fas binding factor 1): involved in, IEA
- PKN2 (protein kinase N2): involved in, IEA
- RHOA (ras homolog family member A): involved in, ISS; IEA
- VCL (vinculin): involved in, IEA

Further genes annotated to more specific terms (15):
- CLDN1 (claudin 1)
- CLDN9 (claudin 9)
- ESAM (endothelial cell adhesion molecule)
- FRMPD2 (FERM and PDZ domain containing 2)
- MARVELD3 (MARVEL domain containing 3)
- MICALL2 (MICAL like 2)
- MPP7 (MAGUK p55 scaffold protein 7)
- OCEL1 (occludin/ELL domain containing 1)
- OCLN (occludin)
- PAK2 (p21 (RAC1) activated kinase 2)
- PECAM1 (platelet and endothelial cell adhesion molecule 1)
- POF1B (POF1B actin binding protein)
- RAB13 (RAB13, member RAS oncogene family)
- RAMP2 (receptor activity modifying protein 2)
- TBCD (tubulin folding cofactor D)

GO term: apical junction assembly
The formation of an apical junction, a functional unit located near the cell apex at the points of contact between epithelial cells composed of the tight junction, the zonula adherens junction and the desmosomes, by the aggregation, arrangement and bonding together of its constituents.
Identifier: GO:0043297
Synonyms: apical junction complex assembly
Parent terms: is a cell-cell junction assembly
Child terms with annotated genes: bicellular tight junction assembly (15)
